Organism: Homo sapiens
Source: miEAA, GO Annotations indirect mature

microRNAs (6):
- hsa-miR-1-3p
- hsa-miR-205-5p
- hsa-miR-335-5p
- hsa-miR-338-5p
- hsa-miR-545-3p
- hsa-miR-9-5p

microRNA set: regulation of phospholipase A2 activity (GO:0032429)
